# PMC7641822-12964 2020 669 MOESM10 ESM.xlsx-Unique In TenX-58 Elements Included Exclusively In TenX-FibX UP

Organism: Homo sapiens
Source: Enrichr library Rummagene signatures
Set type: gene sets mined from supplementary tables of open-access papers
Resource: https://rummagene.com/

Labelled up (58):
- PLXNA1 (plexin A1)
- RPL24 (ribosomal protein L24)
- HNRNPA3 (heterogeneous nuclear ribonucleoprotein A3)
- RPL4 (ribosomal protein L4)
- ECHS1 (enoyl-CoA hydratase, short chain 1)
- RPL12 (ribosomal protein L12)
- SLC12A2 (solute carrier family 12 member 2)
- ATP6V1E1 (ATPase H+ transporting V1 subunit E1)
- DBI (diazepam binding inhibitor, acyl-CoA binding protein)
- UBA2 (ubiquitin like modifier activating enzyme 2)
- RPL15 (ribosomal protein L15)
- GBE1 (1,4-alpha-glucan branching enzyme 1)
- TNNT1 (troponin T1, slow skeletal type)
- RPL7A (ribosomal protein L7a)
- EIF2S3 (eukaryotic translation initiation factor 2 subunit gamma)
- SRSF4 (serine and arginine rich splicing factor 4)
- MYCBP (MYC binding protein)
- TXNDC17 (thioredoxin domain containing 17)
- RPL30 (ribosomal protein L30)
- ATP6V1B2 (ATPase H+ transporting V1 subunit B2)
- RPL3 (ribosomal protein L3)
- RPL18 (ribosomal protein L18)
- SSB (small RNA binding exonuclease protection factor La)
- LGALS1 (galectin 1)
- RPS15 (ribosomal protein S15)
- RPL6 (ribosomal protein L6)
- EEF1E1 (eukaryotic translation elongation factor 1 epsilon 1)
- PFN2 (profilin 2)
- RAB14 (RAB14, member RAS oncogene family)
- GPX1 (glutathione peroxidase 1)
- RPL28 (ribosomal protein L28)
- CTTN (cortactin)
- MME (membrane metalloendopeptidase)
- FARSA (phenylalanyl-tRNA synthetase subunit alpha)
- EIF2S3B (eukaryotic translation initiation factor 2 subunit gamma B)
- EIF3G (eukaryotic translation initiation factor 3 subunit G)
- SRSF11 (serine and arginine rich splicing factor 11)
- RPL27A (ribosomal protein L27a)
- ASNS (asparagine synthetase (glutamine-hydrolyzing))
- RPL34 (ribosomal protein L34)
- YBX3 (Y-box binding protein 3)
- SNAPIN (SNAP associated protein)
- NEXN (nexilin F-actin binding protein)
- DNAJA2 (DnaJ heat shock protein family (Hsp40) member A2)
- HINT1 (histidine triad nucleotide binding protein 1)
- SCAMP3 (secretory carrier membrane protein 3)
- RPL8 (ribosomal protein L8)
- ARHGEF7 (Rho guanine nucleotide exchange factor 7)
- MYPN (myopalladin)
- RPS2 (ribosomal protein S2)
- COPB1 (coat protein complex I subunit beta 1)
- SNX3 (sorting nexin 3)
- RPL32 (ribosomal protein L32)
- SBDS (SBDS ribosome maturation factor)
- RPL14 (ribosomal protein L14)
- ABCF1 (ATP binding cassette subfamily F member 1)
- TOM1 (target of myb1 membrane trafficking protein)
- XRCC6 (X-ray repair cross complementing 6)

Study: PMC7641822
